Organism: Homo sapiens
Source: ChEA3 tissue library, endocrine glands
Content: genes co-expressed with the factor in samples of this tissue

Co-expressed genes (300):
SIRT1, EAF1, ATG14, TET3, PUM1, KYAT1, WDR49, GLA, PPP1R15A, YES1, RLF, IMPA1, EIF5, ZNF35, CD164, LINGO3, ZNF878, AKAP17BP, ZNF207, CHRM4, PLD6, UBQLN1, TRPM7, RP11-14I17.1, LCORL,
M6PR, TMEM38B, NUFIP2, NUP58, MAP3K19, RNF114, ADNP2, ILRUN, MXD1, GAPVD1, MYSM1, LSMEM1, RBM27, RRN3, RBBP4, ZNF654, WDR26, TAF9, HEXB, OVGP1, MOB1A, MIA, PREPL, TMBIM6, ADAM21,
ADAM20, LAMP2, ATP6V0D1, PPP1R15B, MIMS1, MFAP3, NEU1, RNF185, RP11-393I2.2, ADAM11, RRAGD, MTND5P26, DDX6, ATP6V0E1, ETF1, KPNA4, ZNF473, RBBP5, LZTFL1, LGALS8, CTD-2540L5.9, PPT1, MARK2P17, CTD-2114J12.1, LIN54,
RELT, CELF1, ATXN1L, ASH1L, TEX10, PPM1AP1, RPL12P24, MTND4P32, ADCY10, CCNT1, KLHL11, PLEKHF2, SCYL2, ODC1, RP11-767N6.2, LRRC37A15P, ZNF300, RBM15, POU2F1, BTBD1, GPC5, MEP1B, CTD-2410N18.5, ARL5B, MAP7D2,
DPPA2P2, RP11-456P18.2, SEC61A2, ZNF670, MRPS30, PDC, TFAP2E, KRT18P4, FAM53C, ZBTB11, CLDN19, ARL8B, GHC-602D8.2, ZNF317, SLC23A1, RASAL2, RBM12, PEA15, MEX3C, MARK2P8, THAP1, HMGB1P14, GEM, INIP, ALKBH1,
ZFYVE1, TAF4B, GPR79P, SOCS4, HAUS2, RP11-723O4.3, ARIH1, RP11-392O18.2, AGFG1, SLC7A5P1, CCDC17, POU4F3, CTB-16J4.1, TSC1, ZFYVE26, UBXN7, HNRNPK, ELK1, SLC3A2, KLHL15, UBR4, SLC7A5P2, GBA1, WNT16, NUP153,
OSTM1, MBD1, RP11-18B3.3, IQUB, C2orf66, HECTD2, RBM24, CBX5P1, CLTC, FBXO33, PSMA2P1, SGPP1, RP11-18B3.2, OR2W6P, CTD-2561J22.2, DLX2, AL365181.1, C4orf46, FUBP1, POU5F1P4, TUFT1, GPBP1L1, DRC2, ZNF292, MIPEPP1,
ARHGAP12, BLZF1, CDK2, NUTM2E, LEAP2, NFAT5, RP11-45M22.4, NEMP1, PDE12, SON, RPRD1B, TCF24, CHD1, SNAPC1, USP36, AOC2, ZNF441, RPL7AP65, LATS2, CREBRF, SRFBP1, HSF2, GALR2, MED1, DNA2,
AP5Z1, ARHGAP5, INO80, PAQR3, CCNT2, CH507-236L23.2, CH507-338C24.2, SLC43A1, MEF2A, TNKS2, AKIRIN1, RFK, PRR35, APC2, ZBTB40, UHRF2, SRP72P2, DMRTA1, RP11-309L24.4, XPO6, ARL13B, MTCYBP32, RP11-737O24.3, ELL, RP11-468O2.1,
IFRD1, ARF4, SMG1, AC004980.10, UTP20, KLHL28, TFRC, LY96, TAS2R9, YOD1, AMD1, KDM6A, LRRC66, IQCJ, SAR1A, CBARP, RAB8B, SMURF1, MARK3P3, ATP13A3, ZKSCAN8, FREY1, ATP6V1H, COX6A1P2, DNTTIP2,
TXLNG, RB1CC1, AC006486.9, RSPH4A, SLC35F4, CBL, FBXO28, KCNG2, RPL21P121, BEND3P1, SHOX2, REC114, QSOX2, DOHH, CCDC83, RP1-232L22__A.1, FERMT2, HNRNPCP7, INTS2, LYPD1, MTPN, TRHR, SNX8, TMEM126B, GAD2,
POU1F1, B3GNT5, ORC1, ZNF782, KLHL26, SNX32, HSPBAP1, CLK3P2, PRNP, PNRC2, MKLN1, CD300LB, SPATA31F1, FASTKD5, TUBB2A, FBXO30, AC004951.5, ZBTB21, KHDC4, MAGEA2, ZNF433, VMA21, RHEB, PCBP2P1, AC006539.3

Transcription factor: GABPA (GA binding protein transcription factor subunit alpha)
